Organism: Homo sapiens
Source: Harmonizome dataset InterPro Predicted Protein Domain Annotations
Set type: protein domain
Association: protein-protein domain associations by sequence similarity to domain signatures
Measurement: association by computational motif search

Genes (12):
VPS4A, ULK3, SNX15, RPS6KL1, MITD1, SPART, CAPN7, FBXO9, RPS6KC1, USP54, VPS4B, SPAST

Gene set: MIT
Link: https://www.ebi.ac.uk/interpro/entry/IPR007330
